microRNA set: positive regulation of protein metabolic process
Species: Homo sapiens
Database: miEAA, miRPathDB GO Biological process mature

microRNAs (103):
- hsa-let-7c-3p
- hsa-let-7c-5p
- hsa-miR-1-3p
- hsa-miR-100-5p
- hsa-miR-101-3p
- hsa-miR-106a-5p
- hsa-miR-106b-3p
- hsa-miR-1181
- hsa-miR-124-3p
- hsa-miR-1255a
- hsa-miR-1255b-5p
- hsa-miR-125a-5p
- hsa-miR-125b-5p
- hsa-miR-126-3p
- hsa-miR-128-3p
- hsa-miR-129-1-3p
- hsa-miR-130a-3p
- hsa-miR-130b-3p
- hsa-miR-133b
- hsa-miR-1343-5p
- hsa-miR-135a-5p
- hsa-miR-138-5p
- hsa-miR-139-5p
- hsa-miR-140-5p
- hsa-miR-142-3p
- hsa-miR-144-3p
- hsa-miR-145-5p
- hsa-miR-146a-5p
- hsa-miR-148a-3p
- hsa-miR-152-3p
- hsa-miR-153-3p
- hsa-miR-155-5p
- hsa-miR-15a-5p
- hsa-miR-15b-5p
- hsa-miR-16-5p
- hsa-miR-181a-5p
- hsa-miR-182-5p
- hsa-miR-183-5p
- hsa-miR-184
- hsa-miR-185-5p
- hsa-miR-186-5p
- hsa-miR-193a-3p
- hsa-miR-195-5p
- hsa-miR-196b-5p
- hsa-miR-199a-3p
- hsa-miR-199a-5p
- hsa-miR-19a-3p
- hsa-miR-19b-3p
- hsa-miR-200a-3p
- hsa-miR-200b-3p
- hsa-miR-200c-3p
- hsa-miR-203a-3p
- hsa-miR-204-5p
- hsa-miR-205-5p
- hsa-miR-206
- hsa-miR-21-5p
- hsa-miR-214-3p
- hsa-miR-215-5p
- hsa-miR-218-5p
- hsa-miR-22-3p
- hsa-miR-223-3p
- hsa-miR-224-5p
- hsa-miR-24-3p
- hsa-miR-26a-5p
- hsa-miR-27a-3p
- hsa-miR-27b-3p
- hsa-miR-29a-3p
- hsa-miR-29b-3p
- hsa-miR-301a-3p
- hsa-miR-301b-3p
- hsa-miR-30a-5p
- hsa-miR-30c-5p
- hsa-miR-3191-5p
- hsa-miR-323a-3p
- hsa-miR-34a-3p
- hsa-miR-34a-5p
- hsa-miR-34c-5p
- hsa-miR-3617-5p
- hsa-miR-376c-3p
- hsa-miR-378a-3p
- hsa-miR-423-3p
- hsa-miR-424-5p
- hsa-miR-429
- hsa-miR-451a
- hsa-miR-452-5p
- hsa-miR-4799-5p
- hsa-miR-487b-3p
- hsa-miR-488-5p
- hsa-miR-494-3p
- hsa-miR-497-5p
- hsa-miR-503-5p
- hsa-miR-541-5p
- hsa-miR-574-3p
- hsa-miR-604
- hsa-miR-6838-5p
- hsa-miR-708-5p
- hsa-miR-744-5p
- hsa-miR-892b
- hsa-miR-9-5p
- hsa-miR-92a-1-5p
- hsa-miR-92a-2-5p
- hsa-miR-939-5p
- hsa-miR-96-5p
